Curated Gene Ontology annotations of one organism
Evidence codes: EXP inferred from experiment

extracellular region (cellular component, GO:0005576)
- CPO (Vanadium chloroperoxidase): located in, EXP PMID:7744081

chloride peroxidase activity (molecular function, GO:0016691)
- CPO: enables, EXP PMID:7744081

Organism: Curvularia inaequalis
